Abnormal Prostate Gland Physiology MP:0003607
Mus musculus, Enrichr library MGI Mammalian Phenotype Level 4 2024

Set type: genes associated with a phenotype
Resource: http://www.informatics.jax.org/

Genes (9):
Akap12, Cdkn1b, Cyp19a1, Eaf2, Hoxb13, Nkx3-1, Scrib, Serpine2, Stat5a
